# Interstitial macrophage, Lung

Organism: Mus musculus
Source: CellMarker 2.0
Tissue: Lung
Condition: normal

Marker genes (9):
- Adgre1 (adhesion G protein-coupled receptor E1): reported as F4/80; experiment (PMID 35302861)
- Apoe (apolipoprotein E): experiment (PMID 34389631)
- Cx3cr1 (C-X3-C motif chemokine receptor 1): experiment (PMID 34389631)
- Fcgr1 (Fc receptor, IgG, high affinity I): reported as CD64; experiment (PMID 35302861)
- Fn1 (fibronectin 1): experiment (PMID 34389631)
- Itgam (integrin alpha M): experiment (PMID 35302861)
- Mertk (MER proto-oncogene tyrosine kinase): experiment (PMID 35302861)
- Spp1 (secreted phosphoprotein 1): experiment (PMID 34389631)
- Trem2 (triggering receptor expressed on myeloid cells 2): experiment (PMID 34389631)

Papers: Characterizing Macrophage Diversity in Metastasis-Bearing Lungs Reveals a Lipid-Associated Macrophage Subset. Cancer research 2021 (PMID 34389631) | Allergic airway recall responses require IL-9 from resident memory CD4 + T cells. Science immunology 2022 (PMID 35302861)
